Organism: Homo sapiens
Source: Enrichr library BioPlanet 2019
Set type: genes taking part in a curated pathway
Resource: https://tripod.nih.gov/bioplanet/

Genes (9):
NGFR, NGF, ARHGDIA, RHOA, ARHGEF1, MAG, RTN4, LINGO1, OMG

Gene list: Axonogenesis regulation by p75 neurotrophin receptor
